Organism: Homo sapiens
Source: DisGeNET, all sources
Class: Finding

Score 0.1 to 0.3 (14):
- CLN5 (CLN5 lysosomal BMP synthase)
- GALC (galactosylceramidase)
- MECP2 (methyl-CpG binding protein 2)
- PAH (phenylalanine hydroxylase)
- PRKAR1B (protein kinase cAMP-dependent type I regulatory subunit beta)
- SDHA (succinate dehydrogenase complex flavoprotein subunit A)
- SDHB (succinate dehydrogenase complex iron sulfur subunit B)
- SDHD (succinate dehydrogenase complex subunit D)
- TK2 (thymidine kinase 2)
- PLEKHG4 (pleckstrin homology and RhoGEF domain containing G4)
- CLN6 (CLN6 transmembrane ER protein)
- RBM28 (RNA binding motif protein 28)
- HGSNAT (heparan-alpha-glucosaminide N-acetyltransferase)
- SDHAF1 (succinate dehydrogenase complex assembly factor 1)

Disease: Motor deterioration
UMLS: C1866284
